Set: hyaluronan catabolic process (GO:0030214)
Species: Danio rerio
Database: FishEnrichr library GO Biological Process GeneRIF Predicted zscore
Set type: genes predicted for the term from their co-expression with genes already linked to it

Genes (75):
slit3 smad1 ror2 myh10 cdh2 arf1 efnb2b foxc1a id1 qkia zeb1b fgfr1a greb1 sulf1 ephb4b selenon col18a1a frem1b krt8 gata6 dusp6 lamb1a epha4a hoxd4a nog1
serpinh1b rock2a ybx1 ism1 wnt5b prpf8 fzd7a pard6gb jam3b vangl2 fermt2 boc smarca4a lama1 hes1 cdkn1ca cad mdka fbn3 creb3l2 shhb gata5 foxc1b ackr3b pcdh18b
cdon dld gli2a vclb cemip2 akt2 hgfa gli2b plod1a yap1 sec31a amotl2a crabp2a gas6 fgf3 smo notch3 wls tpm4a gpc4 inppl1a ajuba spry4 fgfr2 fzd2
